Organism: Homo sapiens
Source: miEAA, miRPathDB GO Biological process mature

microRNAs (1):
hsa-miR-1180-3p

microRNA set: CD40 signaling pathway
